Organism: Homo sapiens
Source: Enrichr library DSigDB
Set type: genes related to a drug: targets, kinase assay hits, perturbation signatures and literature links
Resource: http://tanlab.ucdenver.edu/DSigDB/DSigDBv1.0/

Genes (21):
BAZ2B, CDH2, CYGB, CYP2B6, CYP2C8, CYP3A4, CYREN, DRD1, GMNN, HLP, HSP90AA1, IDH1, KCNK3, KCNQ1, NPY1R, NPY2R, PPP1CA, PRDX2, SLC52A2, TAAR1, TDP1

Gene set: Miconazole nitrate BOSS
